Set: PMC7144542 F1
Species: Homo sapiens
Database: Enrichr library PFOCR Pathways 2023
Study: PMC7144542
Set type: genes read from a pathway figure of a published paper
Resource: https://pfocr.wikipathways.org/

Genes (26):
- ATM (ATM serine/threonine kinase)
- BDNF (brain derived neurotrophic factor)
- BLNK (B cell linker)
- BPI (bactericidal permeability increasing protein)
- BTK (Bruton tyrosine kinase)
- CD14 (CD14 molecule)
- CD40 (CD40 molecule)
- CNTF (ciliary neurotrophic factor)
- CXCL12 (C-X-C motif chemokine ligand 12)
- EGF (epidermal growth factor)
- GEM (GTP binding protein overexpressed in skeletal muscle)
- IL1B (interleukin 1 beta)
- LPL (lipoprotein lipase)
- MALT1 (MALT1 paracaspase)
- MAX (MYC associated transcriptional regulator X)
- MEF2C (myocyte enhancer factor 2C)
- MOS (MOS proto-oncogene, serine/threonine kinase)
- NGF (nerve growth factor)
- NLK (nemo like kinase)
- PDGFB (platelet derived growth factor subunit B)
- PPIA (peptidylprolyl isomerase A)
- RELA (RELA proto-oncogene, NF-kB subunit)
- TAB2 (TGF-beta activated kinase 1 (MAP3K7) binding protein 2)
- TGFB3 (transforming growth factor beta 3)
- TRAF2 (TNF receptor associated factor 2)
- TRAF3 (TNF receptor associated factor 3)
